Organism: Homo sapiens
Source: LncTarD

Positively regulated targets (7):
- NCOR2 (nuclear receptor corepressor 2): Hepatocellular carcinoma, ceRNA(miR-10a-5p), cell growth(-);cell migration(-);cell invasion(-);WNT/beta-catenin signaling pathway(-); PMID 30680848
- MYC (MYC proto-oncogene, bHLH transcription factor): Esophagus adenocarcinoma, transcriptional regulation, cell proliferation(+);apoptosis process(-); PMID 31291201
- PTK2 (protein tyrosine kinase 2): Esophagus adenocarcinoma, transcriptional regulation, cell proliferation(+);apoptosis process(-); PMID 31291201
- DAPK1 (death associated protein kinase 1): Endometrial cancer, ceRNA(miR-141-3p), cell proliferation(-); PMID 29775889
- ADAMTS5 (ADAM metallopeptidase with thrombospondin type 1 motif 5): Osteoarthritis, ceRNA(miR-9-3p), apoptosis process(+); PMID 34187303
- STAT3 (signal transducer and activator of transcription 3): Esophagus adenocarcinoma, transcriptional regulation, cell proliferation(+);apoptosis process(-); PMID 31291201
- CDKN1B (cyclin dependent kinase inhibitor 1B): Papillary thyroid carcinoma, ceRNA(miR-24-3p), cell proliferation(+);cell migration(+);cell invasion(+);apoptosis process(-); PMID 31298336

Negatively regulated targets (7):
- NOTCH2 (notch receptor 2): Gastric cancer, cancer progression(-);cell proliferation(-);cell migration(-);cell invasion(-);NOTCH2 signaling pathway(-); PMID 30670679
- CDKN1A (cyclin dependent kinase inhibitor 1A): Lung cancer, cell survival(-);cell death(+); PMID 29669758
- MMP9 (matrix metallopeptidase 9): Cancer, ceRNA(miR-22-3p), tumorigenesis(-); PMID 32185664
- HMGB1 (high mobility group box 1): Hepatocellular carcinoma, ceRNA(miR-22-3p), cell proliferation(-);cell invasion(-);cell metastasis(-); PMID 30083257
- YBX1 (Y-box binding protein 1): Lung cancer, cell survival(-);cell death(+); PMID 29669758
- CTNNB1 (catenin beta 1): Cholangiocarcinoma, transcriptional regulation, cell proliferation(-);cell migration(-); PMID 30856284
- MET (MET proto-oncogene, receptor tyrosine kinase): Lung cancer, cell survival(-);cell death(+); PMID 29669758

Regulator (lncRNA or gene): MIR22HG (MIR22 host gene)
